Organism: Homo sapiens
Source: miEAA, miRPathDB GO Biological process mature

microRNAs (21):
hsa-miR-106a-5p, hsa-miR-125b-5p, hsa-miR-126-3p, hsa-miR-135a-5p, hsa-miR-135b-5p, hsa-miR-138-5p, hsa-miR-146a-5p, hsa-miR-184, hsa-miR-200b-3p, hsa-miR-200c-3p, hsa-miR-21-5p, hsa-miR-22-3p, hsa-miR-29b-1-5p, hsa-miR-34a-5p, hsa-miR-363-3p, hsa-miR-365a-3p, hsa-miR-429, hsa-miR-451a, hsa-miR-494-3p, hsa-miR-625-3p, hsa-miR-99a-5p

microRNA set: leukocyte homeostasis
